COPII-coated vesicle budding
Schizosaccharomyces pombe, Gene Ontology annotations

The evagination of an endoplasmic reticulum membrane, resulting in formation of a COPII-coated vesicle.

Identifier: GO:0090114
Parent terms: is a vesicle budding from membrane; part of endoplasmic reticulum to Golgi vesicle-mediated transport
Child terms with annotated genes: COPII vesicle coat assembly (1); COPII-coated vesicle cargo loading (5)
Aspect: biological process
Evidence codes: IBA biological aspect of ancestor; IEA electronic annotation

Genes annotated directly (3):
- sec13 (GATOR2-SEACAT complex/COPII-coated vesicle component/nuclear pore outer ring WD repeat protein Sec13): involved in, IBA
- sec2302 (COPII cargo receptor subunit Sec23b): involved in, IEA
- sec231 (COPII cargo receptor subunit Sec23a): involved in, IEA

Further genes annotated to more specific terms (4):
sec16 sec31 sfb3 sec24
